Organism: Homo sapiens
Source: Harmonizome dataset ENCODE Transcription Factor Targets (part 2 of 4)
Set type: transcription factor
Association: target gene-transcription factor associations by binding of transcription factor near transcription start site of gene
Measurement: transcription factor DNA-binding by ChIP-seq

Genes, continued:
EFCAB7, EFEMP2, EFHC1, EFHD1, EFHD2, EFL1, EFNA1, EFNA4, EFNA5, EFNB1, EFNB2, EFR3A, EFTUD2, EGFEM1P, EGFL7, EGLN2, EGLN3, EGOT, EGR1, EGR3, EHBP1L1, EHD1, EHD3, EHD4, EHF,
EHHADH, EHMT1, EI24, EID1, EID2, EID2B, EID3, EIF1, EIF1AD, EIF1AX, EIF1B, EIF2A, EIF2AK1, EIF2AK2, EIF2AK3, EIF2AK4, EIF2B1, EIF2B2, EIF2B3, EIF2B4, EIF2B5, EIF2D, EIF2S1, EIF2S2, EIF2S3,
EIF3A, EIF3B, EIF3D, EIF3E, EIF3F, EIF3G, EIF3H, EIF3I, EIF3J, EIF3K, EIF3L, EIF3M, EIF4A1, EIF4A2, EIF4A3, EIF4B, EIF4E, EIF4E2, EIF4EBP1, EIF4EBP2, EIF4EBP3, EIF4ENIF1, EIF4G1, EIF4G2, EIF4G3,
EIF4H, EIF5, EIF5A, EIF5A2, EIF5B, EIF6, EIPR1, ELAC1, ELAC2, ELAPOR1, ELAPOR2, ELAVL1, ELAVL3, ELF1, ELF3, ELF4, ELK1, ELK3, ELK4, ELL, ELL2, ELL3, ELMO1, ELMO2, ELMO3,
ELMOD2, ELMOD3, ELOA, ELOB, ELOC, ELOF1, ELOVL1, ELOVL5, ELOVL6, ELOVL7, ELP1, ELP2, ELP3, ELP4, ELP5, ELP6, EMB, EMC1, EMC10, EMC2, EMC3, EMC4, EMC6, EMC7, EMC8,
EMC9, EMD, EME1, EME2, EMG1, EMID1, EML2, EML3, EML4, EML6, EMP2, EMP3, EMSY, EMX1, ENC1, ENDOD1, ENDOG, ENDOV, ENGASE, ENKD1, ENKUR, ENO1, ENO1-AS1, ENO2, ENO3,
ENOPH1, ENOSF1, ENOX2, ENPP3, ENPP4, ENSA, ENTPD3-AS1, ENTPD4, ENTPD5, ENTPD6, ENTPD7, ENTR1, ENTREP3, ENY2, EOGT, EOLA1, EOLA2, EP300, EP400, EP400P1, EPAS1, EPB41, EPB41L2, EPB41L4A-AS1, EPB41L4B,
EPB41L5, EPB42, EPC1, EPC2, EPCAM, EPCIP-AS1, EPG5, EPHA4, EPHA7, EPHB2, EPHB3, EPHB4, EPHX1, EPHX2, EPHX3, EPM2A, EPM2AIP1, EPN1, EPN2, EPOP, EPOR, EPPK1, EPRS1, EPS15, EPS15L1,
EPS8, EPS8L2, EPSTI1, ERAL1, ERAP1, ERAP2, ERBB2, ERBB3, ERBIN, ERC1, ERCC1, ERCC2, ERCC3, ERCC4, ERCC5, ERCC6, ERCC6L, ERCC6L2, ERCC6L2-AS1, ERCC8, EREG, ERF, ERG28, ERGIC1, ERGIC2,
ERGIC3, ERH, ERI1, ERI2, ERI3, ERICH1, ERICH6, ERLEC1, ERLIN1, ERLIN2, ERMAP, ERMARD, ERMP1, ERN1, ERO1A, ERO1B, ERP27, ERP29, ERP44, ERRFI1, ERV3-1, ERVFRD-1, ERVK13-1, ESAM, ESCO1,
ESCO2, ESD, ESF1, ESPL1, ESPN, ESR1, ESR2, ESRP1, ESRP2, ESRRA, ESS2, ESYT1, ESYT2, ETAA1, ETF1, ETFA, ETFB, ETFDH, ETFRF1, ETHE1, ETNK1, ETS2, ETV1, ETV2, ETV3,
ETV4, ETV5, ETV6, ETV7, EVC, EVC2, EVI2A, EVI5L, EVL, EWSR1, EXD1, EXD2, EXD3, EXO1, EXO5, EXOC1, EXOC2, EXOC3, EXOC3-AS1, EXOC3L1, EXOC4, EXOC5, EXOC6B, EXOC7, EXOC8,
EXOG, EXOSC1, EXOSC10, EXOSC2, EXOSC3, EXOSC4, EXOSC5, EXOSC6, EXOSC7, EXOSC8, EXOSC9, EXPH5, EXT1, EXT2, EXTL2, EXTL3, EYA3, EZH1, EZH2, EZR, F11R, F2R, F2RL3, FA2H, FAABTP,
FAAH, FAAP100, FAAP24, FABP5, FABP5P3, FADD, FADS1, FADS2, FAF1, FAF2, FAH, FAHD1, FAHD2A, FAIM, FAM110A, FAM111A, FAM111B, FAM114A2, FAM117A, FAM117B, FAM120A, FAM120AOS, FAM120B, FAM120C, FAM124B,
FAM131A, FAM133B, FAM135A, FAM13A, FAM13B, FAM149B1, FAM151B, FAM156A, FAM161A, FAM161B, FAM162A, FAM167A, FAM167B, FAM168A, FAM168B, FAM171B, FAM174A, FAM174B, FAM174C, FAM177A1, FAM184A, FAM185A, FAM193B, FAM199X, FAM201A,
FAM204A, FAM20B, FAM20C, FAM216A, FAM217B, FAM218A, FAM219B, FAM220A, FAM221A, FAM221B, FAM222A, FAM222B, FAM227B, FAM229B, FAM234A, FAM241A, FAM241B, FAM24B, FAM24B-CUZD1, FAM32A, FAM3A, FAM3C, FAM43A, FAM47E, FAM50A,
FAM50B, FAM53B, FAM53C, FAM76A, FAM76B, FAM78A, FAM86C1P, FAM86C2P, FAM86EP, FAM86HP, FAM8A1, FAM90A1, FAM91A1, FAN1, FANCA, FANCB, FANCC, FANCD2, FANCE, FANCF, FANCG, FANCI, FANCL, FANCM, FANK1,
FAR1, FARP2, FARS2, FARSA, FARSB, FAS, FAS-AS1, FASN, FASTK, FASTKD1, FASTKD2, FASTKD3, FASTKD4, FASTKD5, FAT1, FAU, FBF1, FBH1, FBL, FBN1, FBP1, FBRSL1, FBXL12, FBXL13, FBXL14,
FBXL15, FBXL17, FBXL18, FBXL19, FBXL19-AS1, FBXL20, FBXL22, FBXL3, FBXL4, FBXL5, FBXL6, FBXL8, FBXL9P, FBXO10, FBXO11, FBXO15, FBXO16, FBXO17, FBXO21, FBXO22, FBXO24, FBXO25, FBXO27, FBXO28, FBXO3,
FBXO30, FBXO31, FBXO32, FBXO33, FBXO34, FBXO36, FBXO38, FBXO4, FBXO42, FBXO43, FBXO45, FBXO46, FBXO48, FBXO5, FBXO6, FBXO7, FBXO8, FBXO9, FBXW11, FBXW2, FBXW4, FBXW5, FBXW7, FBXW8, FBXW9,
FCER2, FCF1, FCGR2A, FCHO1, FCHO2, FCHSD1, FCHSD2, FCMR, FCRLA, FCRLB, FCSK, FDFT1, FDPS, FDX1, FDX2, FDXACB1, FDXR, FECH, FEM1A, FEM1B, FEM1C, FEN1, FER, FERMT2, FERMT3,
FERRY3, FES, FEZ2, FFAR1, FFAR2, FGD2, FGD6, FGF11, FGF13, FGF14-IT1, FGF2, FGF21, FGF5, FGF8, FGF9, FGFBP3, FGFR1, FGFR1OP2, FGFR4, FGGY, FGR, FH, FHIP1B, FHIP2B, FHIT,
FHOD1, FIBP, FICD, FIG4, FIGNL1, FIMP1, FIP1L1, FIRRM, FIS1, FITM2, FIZ1, FKBP10, FKBP11, FKBP14, FKBP15, FKBP1A, FKBP1A-SDCBP2, FKBP2, FKBP3, FKBP4, FKBP5, FKBP7, FKBP8, FKBP9, FKBPL,
FKRP, FKSG29, FKTN, FLAD1, FLCN, FLI1, FLII, FLJ13224, FLJ21408, FLJ30679, FLJ36777, FLJ37035, FLJ42351, FLJ44511, FLNB, FLNC, FLOT2, FLT3LG, FLVCR1, FLVCR1-DT, FLVCR2, FLYWCH1, FLYWCH2, FMC1, FMNL1,
FMNL3, FMR1, FN3K, FN3KRP, FNBP1, FNBP1L, FNBP4, FNDC11, FNDC3A, FNDC3B, FNDC5, FNDC8, FNIP1, FNTA, FNTB, FOCAD, FOS, FOSB, FOSL1, FOSL2, FOXA1, FOXA3, FOXD1, FOXD2, FOXH1,
FOXJ2, FOXJ3, FOXK1, FOXK2, FOXL2, FOXL2NB, FOXM1, FOXN2, FOXN3, FOXO1, FOXO3, FOXO4, FOXP1, FOXP4, FOXRED1, FOXRED2, FPGS, FPGT, FPGT-TNNI3K, FPR3, FRA10AC1, FRAS1, FRAT1, FRAT2, FREM2,
FREY1, FRG1, FRG1BP, FRMD6-AS1, FRMD8, FRRS1, FRS2, FRS3, FRYL, FSAF1, FSCN1, FSD1, FSD1L, FSD2, FSIP1, FSTL3, FTCD, FTCDNL1, FTH1, FTL, FTO, FTSJ1, FTSJ3, FTX, FUBP1,
FUBP3, FUCA1, FUCA2, FUNDC1, FUNDC2, FUOM, FURIN, FUS, FUT1, FUT2BP, FUT4, FUT8, FUZ, FXN, FXR1, FXR2, FXYD3, FXYD5, FXYD7, FYCO1, FYN, FYRD1, FYTTD1, FZD1, FZD2,
FZD3, FZD4, FZD5, FZD6, FZD7, FZD8, FZR1, G0S2, G2E3, G3BP1, G3BP2, G6PC3, G6PD, GAA, GAB1, GAB2, GAB3, GABARAP, GABARAPL1, GABARAPL2, GABPA, GABPB1, GABPB1-IT1, GABPB2, GABRE,
GAD1, GADD45A, GADD45B, GADD45G, GADD45GIP1, GAK, GALC, GALE, GALK1, GALK2, GALM, GALNS, GALNT10, GALNT11, GALNT18, GALNT2, GALNT3, GALNT4, GALNT5, GALNT6, GALNT7, GALT, GAMT, GAN, GANAB,
GANC, GAPDH, GAPVD1, GAR1, GAREM1, GARIN5A, GARRE1, GARS1, GART, GAS2, GAS2L3, GAS5, GATA2, GATA3, GATAD1, GATAD2A, GATAD2B, GATB, GATC, GATD1, GATD3, GATM, GBA1, GBA1LP, GBA2,
GBE1, GBF1, GBP2, GBP4, GCA, GCAT, GCC1, GCC2, GCDH, GCFC2, GCH1, GCHFR, GCLC, GCLM, GCN1, GCNT1, GCSAM, GCSAML, GCSH, GDA, GDAP1, GDAP2, GDE1, GDF11, GDF15,
GDF2, GDF9, GDI1, GDI2, GDPD1, GDPD5, GDPGP1, GEM, GEMIN2, GEMIN4, GEMIN5, GEMIN6, GEMIN7, GEMIN8, GEMIN8P4, GEN1, GET3, GET4, GFER, GFI1, GFI1B, GFM1, GFM2, GFOD1, GFOD2,
GFOD3P, GFPT1, GFRA1, GFUS, GGA1, GGA2, GGA3, GGACT, GGCT, GGCX, GGH, GGN, GGNBP2, GGPS1, GGT7, GHDC, GHITM, GHRL, GID4, GID8, GIGYF2, GIMAP1, GIMAP1-GIMAP5, GIMAP2, GIMAP5,
GIMAP6, GIMAP8, GIN1, GINM1, GINS1, GINS2, GINS3, GINS4, GIPR, GIT1, GIT2, GJD3, GK, GK5, GLA, GLB1, GLB1L, GLB1L3, GLCCI1, GLCE, GLDC, GLE1, GLG1, GLI1, GLI4,
GLIPR1, GLIPR1L1, GLIPR1L2, GLMN, GLMP, GLO1, GLOD4, GLRA3, GLRX, GLRX2, GLRX3, GLRX5, GLS, GLS2, GLT8D1, GLTPD2, GLUD1, GLUL, GLYCTK, GLYR1, GM2A, GMCL1, GMDS, GMEB1, GMEB2,
GMFB, GMFG, GMIP, GMNN, GMPPA, GMPPB, GMPR, GMPR2, GMPS, GNA12, GNA13, GNAI2, GNAI3, GNAL, GNAQ, GNB1, GNB1L, GNB2, GNG10, GNG2, GNG3, GNG5, GNGT2, GNL2, GNL3,
GNL3L, GNPAT, GNPDA1, GNPDA2, GNPNAT1, GNPTAB, GNPTG, GNRHR2, GNS, GOLGA1, GOLGA2, GOLGA3, GOLGA4, GOLGA5, GOLGA7, GOLGA8A, GOLGA8B, GOLGB1, GOLIM4, GOLM2, GOLPH3, GOLPH3L, GOLT1B, GON4L, GON7,
GOPC, GORAB, GORASP1, GORASP2, GOSR1, GOSR2, GOT1, GOT2, GP1BA, GP1BB, GP6, GPAA1, GPALPP1, GPAM, GPAT3, GPAT4, GPATCH1, GPATCH11, GPATCH2, GPATCH2L, GPATCH3, GPATCH4, GPATCH8, GPBP1, GPBP1L1,
GPC2, GPCPD1, GPD1, GPD1L, GPD2, GPER1, GPHN, GPHRA, GPHRB, GPI, GPKOW, GPN1, GPN2, GPN3, GPR107, GPR108, GPR132, GPR135, GPR137, GPR137B, GPR137C, GPR148, GPR15, GPR150, GPR155,
GPR15LG, GPR160, GPR176, GPR18, GPR180, GPR183, GPR19, GPR3, GPR55, GPR63, GPR65, GPR83, GPR84, GPR85, GPRASP2, GPRASP3, GPRC5A, GPRC5C, GPRIN1, GPS2, GPSM2, GPX1, GPX4, GRAMD1A, GRAMD1C,
GRAMD2A, GRAP2, GRB2, GREB1, GRHL1, GRHL2, GRHPR, GRINA, GRIPAP1, GRK2, GRK3, GRK4, GRK5, GRK6, GRN, GRPEL1, GRPEL2, GRSF1, GRWD1, GSAP, GSDMD, GSDME, GSE1, GSK3A, GSK3B,
GSN, GSPT1, GSPT2, GSR, GSS, GSTA4, GSTCD, GSTK1, GSTM1, GSTM3, GSTM4, GSTO1, GSTO2, GSTP1, GSTT1, GSTZ1, GTF2A1, GTF2A2, GTF2B, GTF2E1, GTF2E2, GTF2F1, GTF2F2, GTF2H1, GTF2H2C,
GTF2H2C_2, GTF2H3, GTF2H5, GTF2I, GTF2IRD2, GTF2IRD2B, GTF3A, GTF3C1, GTF3C2, GTF3C3, GTF3C4, GTF3C5, GTF3C6, GTPBP1, GTPBP10, GTPBP2, GTPBP3, GTPBP4, GTPBP8, GTSE1, GTSE1-DT, GTSF1, GUCD1, GUF1, GUK1,
GULP1, GUSB, GUSBP1, GUSBP11, GUSBP2, GUSBP4, GUSBP5, GXYLT1, GYG1, GYPA, GYPB, GYPC, GYPE, GYS1, H1-0, H1-1, H1-10, H1-10-AS1, H1-2, H1-3, H1-4, H1-5, H2AC1, H2AC11, H2AC12,
H2AC13, H2AC14, H2AC15, H2AC16, H2AC17, H2AC18, H2AC19, H2AC20, H2AC21, H2AC25, H2AC4, H2AC6, H2AC7, H2AC8, H2AJ, H2AX, H2AZ1, H2AZ2, H2BC1, H2BC10, H2BC11, H2BC12, H2BC13, H2BC14, H2BC15,
H2BC17, H2BC18, H2BC20P, H2BC21, H2BC26, H2BC3, H2BC4, H2BC5, H2BC6, H2BC7, H2BC8, H2BC9, H3-3A, H3-3B, H3C1, H3C10, H3C11, H3C12, H3C13, H3C2, H3C3, H3C4, H3C6, H3C7, H3C8,
H3P6, H4C1, H4C11, H4C12, H4C13, H4C16, H4C2, H4C3, H4C4, H4C5, H4C6, H4C8, H4C9, H6PD, HAAO, HACD2, HACD3, HACD4, HACE1, HACL1, HACL2, HADH, HADHA, HADHB, HAGH,
HAGHL, HAMP, HAND2, HAND2-AS1, HAP1, HAPSTR1, HAR1A, HAR1B, HARBI1, HARS1, HARS2, HASPIN, HAT1, HAUS1, HAUS2, HAUS3, HAUS4, HAUS5, HAUS6, HAUS8, HAVCR2, HAX1, HBBP1, HBEGF, HBG1,
HBP1, HBQ1, HBS1L, HCCS, HCFC1, HCFC1R1, HCFC2, HCG11, HCG18, HCG25, HCG26, HCK, HCLS1, HCN3, HCRT, HCST, HDAC1, HDAC10, HDAC11, HDAC2, HDAC3, HDAC4, HDAC5, HDAC6, HDAC7,
HDAC8, HDDC2, HDDC3, HDGF, HDGFL2, HDHD2, HDHD3, HDHD5-AS1, HDIP1, HDLBP, HDX, HEATR1, HEATR3, HEATR5A, HEATR5B, HEATR6, HEBP1, HEBP2, HECA, HECTD1, HECTD2, HECTD3, HECTD4, HEG1, HELB,
HELLS, HELQ, HELZ, HELZ2, HEMGN, HEMK1, HEMK2, HENMT1, HEPH, HERC1, HERC3, HERC4, HERC5, HERC6, HERPUD1, HERPUD2, HES1, HES3, HES4, HES6, HES7, HEXA, HEXA-AS1, HEXB, HEXD,
HEXIM1, HEXIM2, HEY2, HFE, HFM1, HGS, HGSNAT, HHAT, HHEX, HHIP, HIBADH, HIBCH, HIC1, HIF1A, HIF1A-AS2, HIF1AN, HIGD1A, HIGD1B, HIGD2A, HIGD2B, HIKESHI, HILPDA, HINFP, HINT1, HINT2,
HINT3, HIP1, HIP1R, HIPK1, HIPK2, HIPK3, HIRA, HIRIP3, HIVEP1, HIVEP2, HIVEP3, HJURP, HKDC1, HLA-DPB2, HLA-DQA1, HLA-DRB5, HLA-E, HLA-H, HLA-L, HLCS, HLTF, HLX, HM13, HMBOX1, HMBS,
HMCES, HMG20A, HMG20B, HMGA1, HMGB1, HMGB2, HMGCL, HMGCR, HMGCS1, HMGN1, HMGN2, HMGN3, HMGN4, HMGN5, HMGXB3, HMGXB4, HMHB1, HMMR, HMOX1, HMOX2, HMSD, HMX3, HNRNPA0, HNRNPA1, HNRNPA1L2,
HNRNPA1P10, HNRNPA2B1, HNRNPA3, HNRNPAB, HNRNPC, HNRNPD, HNRNPDL, HNRNPF, HNRNPH1, HNRNPH2, HNRNPH3, HNRNPK, HNRNPL, HNRNPLL, HNRNPM, HNRNPR, HNRNPU, HNRNPUL1, HNRNPUL2, HNRNPUL2-BSCL2, HOMER1, HOMEZ, HOOK2, HOOK3, HOXA4,
HOXB2, HOXB4, HOXB7, HOXB9, HOXC11, HOXC13, HOXC4, HOXC5, HOXC6, HOXC9, HP1BP3, HPCAL1, HPD, HPDL, HPF1, HPRT1, HPS1, HPS3, HPS4, HPS5, HPS6, HRAS, HRC, HROB, HS1BP3,
HS2ST1, HS3ST3B1, HS6ST1, HSBP1, HSBP1L1, HSCB, HSD11B1L, HSD17B1, HSD17B10, HSD17B11, HSD17B12, HSD17B14, HSD17B4, HSD17B7P2, HSD3B7, HSD52, HSDL1, HSDL2, HSF1, HSF2, HSF2BP, HSF4, HSH2D, HSP90AA1, HSP90AB1,
HSP90B1, HSPA13, HSPA14, HSPA1L, HSPA2, HSPA4, HSPA4L, HSPA5, HSPA6, HSPA8, HSPA9, HSPB1, HSPB2, HSPB2-C11orf52, HSPB6, HSPB9, HSPBAP1, HSPBP1, HSPD1, HSPE1, HSPE1-MOB4, HSPG2, HSPH1, HTATIP2, HTATSF1,
HTR5A, HTR7P1, HTRA2, HTT, HTT-AS, HUS1, HUWE1, HVCN1, HYAL2, HYAL3, HYCC1, HYCC2, HYI, HYKK, HYOU1, HYPK, IAH1, IARS1, IARS2, IBA57, IBTK, ICA1, ICA1L, ICAM1, ICAM2,
ICAM3, ICAM4, ICAM5, ICE1, ICE2, ICMT, ICOSLG, ID1, ID2, ID3, IDE, IDH1, IDH2, IDH3A, IDH3B, IDH3G, IDI1, IDNK, IDS, IDUA, IER2, IER3, IER3IP1, IER5, IER5L,
IFFO1, IFFO2, IFI16, IFI27L1, IFI30, IFI35, IFI44, IFI44L, IFI6, IFIH1, IFIT1, IFIT2, IFIT5, IFITM1, IFITM10, IFITM2, IFITM3, IFNAR1, IFNAR2, IFNGR1, IFNGR2, IFNLR1, IFRD2, IFT122, IFT140,
IFT172, IFT20, IFT22, IFT25, IFT27, IFT38, IFT46, IFT52, IFT56, IFT57, IFT70A, IFT70B, IFT74, IFT80, IFT81, IFT88, IGBP1, IGDCC4, IGF1, IGF1R, IGF2BP1, IGF2BP2, IGF2BP3, IGF2R, IGFBP4,
IGFBP5, IGFLR1, IGHMBP2, IGSF8, IK, IKBIP, IKBKB, IKBKE, IKZF1, IKZF2, IKZF3, IKZF4, IKZF5, IL10RA, IL10RB, IL11RA, IL12RB1, IL13RA1, IL15, IL15RA, IL17D, IL17RA, IL17RC, IL18BP, IL18RAP,
IL1A, IL20RB, IL21R, IL22RA2, IL23A, IL23R, IL27, IL27RA, IL2RB, IL2RG, IL32, IL3RA, IL4, IL40, IL4I1, IL4R, IL6R, IL6ST, IL7, ILDR1, ILF2, ILF3, ILK, ILKAP, ILRUN,
IMMP1L, IMMP2L, IMMT, IMP3, IMP4, IMPA1, IMPA2, IMPACT, IMPDH1, IMPDH2, INAFM1, INAVA, INCA1, INCENP, INF2, ING1, ING2, ING3, ING4, ING5, INHA, INHBE, INIP, INKA1, INKA2,
INO80, INO80B, INO80B-WBP1, INO80C, INO80D, INO80E, INPP1, INPP4A, INPP5A, INPP5B, INPP5D, INPP5E, INPP5F, INPP5K, INPPL1, INSIG1, INSIG2, INSR, INSRR, INTS1, INTS10, INTS11, INTS12, INTS13, INTS15,
INTS2, INTS3, INTS4, INTS5, INTS6, INTS6L, INTS7, INTS8, INTS9, INTU, INVS, IP6K1, IP6K2, IPCEF1, IPMK, IPO11, IPO13, IPO4, IPO7, IPO8, IPO9, IPPK, IQCB1, IQCC, IQCH,
IQCK, IQCN, IQGAP1, IQGAP2, IQGAP3, IQSEC1, IQUB, IRAG1-AS1, IRAG2, IRAK1BP1, IRAK2, IRAK3, IRAK4, IREB2, IRF1, IRF2, IRF2BP1, IRF2BP2, IRF2BPL, IRF3, IRF4, IRF5, IRF6, IRF7, IRF8,
IRF9, IRGM, IRGQ, IRS1, IRS2, IRX2, IRX2-DT, IRX3, IRX5, ISCA1, ISCA2, ISCU, ISG15, ISG20, ISG20L2, ISL2, ISOC1, ISOC2, IST1, ISY1, ISY1-RAB43, ISYNA1, ITCH, ITFG1, ITFG2,
ITGA2B, ITGA3, ITGA4, ITGAL, ITGAV, ITGAX, ITGB1, ITGB1BP1, ITGB1BP2, ITGB2, ITGB3, ITGB3BP, ITGB4, ITGB5, ITGB7, ITGB8, ITM2A, ITM2B, ITM2C, ITPA, ITPK1, ITPK1-AS1, ITPKA, ITPKB, ITPKC,
ITPR1, ITPR2, ITPR3, ITPRID2, ITPRIPL1, ITPRIPL2, ITSN1, ITSN2, IVD, IVL, IVNS1ABP, IWS1, IZUMO1, IZUMO4, JADE1, JADE2, JAG1, JAGN1, JAK1, JAK2, JAK3, JAKMIP1, JAM2, JAML, JARID2,
JDP2, JHY, JKAMP, JMJD1C, JMJD4, JMJD6, JMJD7, JMJD7-PLA2G4B, JMJD8, JMY, JOSD1, JOSD2, JPH4, JPT1, JPT2, JPX, JRK, JRKL, JTB, JUN, JUNB, JUND, JUP, KANK2, KANSL1L,
KANSL2, KANSL3, KARS1, KAT2A, KAT2B, KAT5, KAT6A, KAT6B, KAT7, KAT8, KATNA1, KATNAL1, KATNB1, KATNBL1, KATNIP, KAZALD1, KAZN, KBTBD2, KBTBD3, KBTBD4, KBTBD6, KBTBD7, KBTBD8, KCMF1, KCNA2,
KCNAB2, KCNC3, KCND1, KCND2, KCNH4, KCNJ2, KCNK1, KCNK5, KCNK7, KCNMB1, KCNMB2, KCNMB3, KCNMB4, KCNN1, KCNN3, KCNN4, KCNQ1OT1, KCNQ5, KCNRG, KCTD10, KCTD11, KCTD13, KCTD15, KCTD16, KCTD18,
KCTD2, KCTD20, KCTD21, KCTD3, KCTD5, KCTD6, KCTD7, KCTD9, KDELR1, KDELR2, KDELR3, KDF1, KDM1A, KDM1B, KDM2A, KDM2B, KDM3A, KDM3B, KDM4A, KDM4B, KDM4C, KDM4D, KDM5A, KDM5B, KDM5C,
KDM6A, KDM7A, KDM8, KDSR, KEAP1, KEL, KGD4, KHDC1, KHDC4, KHDRBS1, KHDRBS3, KHK, KHNYN, KHSRP, KIAA0040, KIAA0232, KIAA0319L, KIAA0513, KIAA0586, KIAA0753, KIAA0825, KIAA1143, KIAA1191, KIAA1328, KIAA1586,
KIAA1958, KIAA2013, KICS2, KIDINS220, KIF11, KIF13A, KIF13B, KIF14, KIF15, KIF18A, KIF18B, KIF1B, KIF1C, KIF20A, KIF20B, KIF21A, KIF21B, KIF22, KIF23, KIF24, KIF27, KIF2A, KIF2C, KIF3A, KIF3B,
KIF4A, KIF5B, KIF9, KIFAP3, KIFBP, KIFC2, KIN, KISS1R, KITLG, KIZ, KL, KLC1, KLC2, KLC3, KLC4, KLF1, KLF10, KLF12, KLF13, KLF16, KLF2, KLF3, KLF4, KLF5, KLF6,
KLF7, KLF9, KLHDC1, KLHDC10, KLHDC2, KLHDC3, KLHDC4, KLHDC7B, KLHDC8B, KLHDC9, KLHL11, KLHL12, KLHL15, KLHL17, KLHL18, KLHL2, KLHL20, KLHL21, KLHL22, KLHL23, KLHL24, KLHL25, KLHL26, KLHL27, KLHL28,
KLHL3, KLHL32, KLHL36, KLHL42, KLHL5, KLHL6, KLHL7, KLHL8, KLHL9, KLKP1, KLLN, KMO, KMT2A, KMT2C, KMT2D, KMT2E, KMT5A, KMT5B, KMT5C, KNL1, KNOP1, KNSTRN, KNTC1, KPNA1, KPNA2,
KPNA3, KPNA4, KPNA5, KPNA6, KPNB1, KPTN, KRABD3, KRABD4, KRAS, KRCC1, KREMEN2, KRI1, KRIT1, KRR1, KRT10-AS1, KRT15, KRT18, KRT19, KRT3, KRT77, KRT8, KRT80, KRTAP10-6, KRTCAP2, KRTCAP3,
KSR1, KSR2, KTI12, KTN1, KTN1-AS1, KXD1, KYAT1, KYAT3, L2HGDH, L3HYPDH, L3MBTL2, L3MBTL3, LACC1, LACTB2, LAGE3, LAIR1, LAMA5, LAMC1, LAMP1, LAMP2, LAMP3, LAMTOR1, LAMTOR2, LAMTOR3, LAMTOR4,
LAMTOR5, LANCL1, LANCL2, LAP3, LAPTM4A, LAPTM4B, LAPTM5, LARGE1, LARP1B, LARP4, LARP7, LARS1, LARS2, LAS1L, LASP1, LAT2, LATS1, LATS2, LAX1, LBH, LBR, LBX2, LCA5, LCA5L, LCK,
LCLAT1, LCMT1, LCMT2, LCOR, LCORL, LCP1, LCP2, LDAF1, LDAH, LDB1, LDHA, LDHB, LDHD, LDLR, LDLRAD3, LDLRAP1, LDOC1, LEF1, LEKR1, LEMD2, LEMD3, LENEP, LENG1, LENG8, LENG9,
LEO1, LEPR, LEPROT, LEPROTL1, LETM1, LETM2, LETMD1, LGALS1, LGALS14, LGALS17A, LGALS3, LGALS8-AS1, LGALS9, LGALSL, LGMN, LGR4, LHB, LHFPL2, LHPP, LHX1, LIAS, LIAT1, LIG1, LIG3, LIG4,
LILRA2, LILRB1, LIMA1, LIMD1, LIMD2, LIME1, LIMK1, LIMK2, LIMS1, LIN28B, LIN37, LIN52, LIN54, LIN7B, LIN7C, LIN9, LINC00029, LINC00052, LINC00115, LINC00173, LINC00200, LINC00221, LINC00235, LINC00240, LINC00265,
LINC00273, LINC00309, LINC00324, LINC00336, LINC00339, LINC00467, LINC00471, LINC00494, LINC00515, LINC00526, LINC00596, LINC00612, LINC00652, LINC01011, LINC01194, LINC01465, LINC01547, LINC01816, LINC02693, LINC02860, LINC02897, LINC02909, LINC02913, LINC03033, LINGO1,
LINS1, LIPA, LIPC, LIPT1, LIPT2, LITAF, LIX1L, LLGL2, LLPH, LMAN1, LMAN2, LMAN2L, LMBR1, LMBR1L, LMBRD1, LMBRD2, LMF2, LMLN, LMNA, LMNB1, LMNB2, LMNTD2, LMO2, LMO4, LMTK2,
LMX1B, LNP1, LNPEP, LNPK, LNX1, LNX2, LOC100128164, LOC100128398, LOC100128682, LOC100129034, LOC100129083, LOC100129361, LOC100129518, LOC100129917, LOC100130093, LOC100130264, LOC100130417, LOC100130451, LOC100130691, LOC100130705, LOC100130950, LOC100130987, LOC100130992, LOC100131289, LOC100131347,
LOC100131564, LOC100131655, LOC100131691, LOC100132111, LOC100132215, LOC100132352, LOC100132356, LOC100132891, LOC100133091, LOC100133315, LOC100134368, LOC100134868, LOC100240735, LOC100268168, LOC100270746, LOC100270804, LOC100272217, LOC100287015, LOC100287036, LOC100287042, LOC100287944, LOC100288069, LOC100288181, LOC100288748, LOC100288842,
LOC100288846, LOC100288911, LOC100289230, LOC100289361, LOC100289495, LOC100289511, LOC100289561, LOC100294362, LOC100379224, LOC100499194, LOC100499484, LOC100499489, LOC100505549, LOC100505622, LOC100505658, LOC100505666, LOC100505795, LOC100506023, LOC100506083, LOC100506207, LOC100506368, LOC100506469, LOC100506548, LOC100506713, LOC100506746,
LOC100506801, LOC100506804, LOC100506844, LOC100507053, LOC100507156, LOC100507194, LOC100507217, LOC100507250, LOC100507346, LOC100507373, LOC100507377, LOC100507462, LOC100507501, LOC100507557, LOC100507564, LOC100507600, LOC100507634, LOC100630918, LOC100630923, LOC113230, LOC143666, LOC145783, LOC148413, LOC148709, LOC149950,
LOC150776, LOC153684, LOC155060, LOC220729, LOC256880, LOC257396, LOC283194, LOC283335, LOC283710, LOC283922, LOC284009, LOC284023, LOC284080, LOC284648, LOC284837, LOC284865, LOC285074, LOC285484, LOC285847, LOC286059, LOC286190, LOC286367, LOC339803, LOC339807, LOC339874,
LOC344967, LOC374443, LOC389247, LOC389705, LOC391322, LOC399815, LOC400927, LOC400958, LOC401052, LOC439994, LOC440028, LOC440434, LOC440600, LOC440700, LOC441242, LOC441601, LOC441666, LOC554206, LOC63930, LOC641746, LOC642236, LOC642361, LOC642846, LOC642852, LOC643201,
LOC643339, LOC643770, LOC644656, LOC644961, LOC645513, LOC646626, LOC646862, LOC646903, LOC647323, LOC648691, LOC648987, LOC652276, LOC653486, LOC654342, LOC727710, LOC728024, LOC728175, LOC728323, LOC728613, LOC728730, LOC728739, LOC728743, LOC728752, LOC729970, LOC730101,
LOC81691, LOC90784, LOC93622, LOH12CR2, LONP1, LONP2, LONRF1, LONRF2, LOXL1, LOXL3, LPAR1, LPAR2, LPAR5, LPCAT1, LPCAT2, LPCAT3, LPCAT4, LPGAT1, LPIN1, LPIN2, LPIN3, LPXN, LRATD2, LRBA, LRCH1,
LRCH3, LRCH4, LRFN4, LRG1, LRIF1, LRIG2, LRIG3, LRP1, LRP10, LRP11, LRP12, LRP5, LRP6, LRP8, LRPAP1, LRPPRC, LRR1, LRRC1, LRRC14, LRRC20, LRRC23, LRRC24, LRRC25, LRRC26, LRRC27,
LRRC28, LRRC32, LRRC34, LRRC37A3, LRRC3C, LRRC40, LRRC41, LRRC42, LRRC43, LRRC45, LRRC46, LRRC47, LRRC49, LRRC56, LRRC57, LRRC58, LRRC59, LRRC61, LRRC73, LRRC8A, LRRC8B, LRRC8C, LRRC8C-DT, LRRC8D, LRRC8E,
LRRCC1, LRRFIP2, LRRIQ3, LRRK1, LRSAM1, LRTOMT, LRWD1, LSG1, LSM1, LSM10, LSM11, LSM12, LSM14A, LSM14B, LSM3, LSM4, LSM5, LSM6, LSM7, LSP1, LSR, LSS, LTA4H, LTAP1, LTB4R2,
LTBP1, LTBR, LTC4S, LTN1, LTO1, LTV1, LUC7L, LUC7L2, LUC7L3, LURAP1, LURAP1L, LUZP1, LUZP6, LXN, LY6E, LY6E-DT, LY6S-AS1, LY75, LY75-CD302, LY86, LY9, LY96, LYAR, LYL1, LYN,
LYPD3, LYPD6, LYPLA1, LYPLA2, LYPLAL1, LYRM1, LYRM2, LYRM4, LYRM7, LYRM9, LYSET, LYSMD1, LYSMD3, LYSMD4, LYST, LYZL6, LZIC, LZTFL1, LZTR1, LZTS2, M6PR, MACC1, MACIR, MACO1, MACROD1,
MACROH2A1, MAD1L1, MAD2L1, MAD2L1BP, MADD, MAEA, MAF1, MAFB, MAFF, MAFG, MAFG-AS1, MAGEB2, MAGEC1, MAGEC2, MAGED2, MAGEF1, MAGEH1, MAGI3, MAGIX, MAGOH, MAGOHB, MAGT1, MAIP1, MAK, MAK16,
MAL2, MALAT1, MALSU1, MALT1, MAML1, MAML2, MAML3, MAMSTR, MAN1A1, MAN1A2, MAN1B1, MAN2A1, MAN2A2, MAN2B1, MAN2B2, MAN2C1, MANBA, MANBAL, MANEA, MANEAL, MANF, MAP10, MAP1B, MAP1LC3B, MAP1LC3B2,
MAP1S, MAP2K1, MAP2K2, MAP2K3, MAP2K4, MAP2K5, MAP2K6, MAP2K7, MAP3K1, MAP3K10, MAP3K11, MAP3K12, MAP3K13, MAP3K14, MAP3K21, MAP3K3, MAP3K4, MAP3K5, MAP3K6, MAP3K7, MAP3K8, MAP3K9, MAP4, MAP4K1, MAP4K2,
MAP4K3, MAP4K4, MAP4K5, MAP7, MAP7D1, MAP9, MAPDA, MAPK1, MAPK11, MAPK12, MAPK13, MAPK14, MAPK1IP1L, MAPK3, MAPK6, MAPK7, MAPK8IP3, MAPK9, MAPKAP1, MAPKAPK2, MAPKAPK3, MAPKAPK5, MAPKAPK5-AS1, MAPKBP1, MAPRE1,
MAPT, MARCHF3, MARCHF5, MARCHF6, MARCHF7, MARCHF8, MARCHF9, MARCKS, MARCKSL1, MARF1, MARK2, MARK3, MARS1, MARS2, MARVELD1, MARVELD2, MARVELD3, MAST2, MAST3, MAST4, MASTL, MAT2A, MAT2B, MATCAP1, MATCAP2,
MATR3, MAU2, MAVS, MAX, MAZ, MB21D2, MBD1, MBD2, MBD3, MBD4, MBD5, MBD6, MBIP, MBLAC1, MBLAC2, MBNL1, MBNL2, MBNL3, MBOAT1, MBOAT2, MBOAT7, MBP, MBTD1, MBTPS1, MBTPS2,
MC1R, MCAM, MCAT, MCCC1, MCCC2, MCCD1, MCEE, MCF2L2, MCFD2, MCIDAS, MCL1, MCM10, MCM2, MCM3, MCM3AP, MCM3AP-AS1, MCM4, MCM5, MCM6, MCM7, MCM8, MCMBP, MCMDC2, MCOLN1, MCOLN2

Set: PML
promyelocytic leukemia. The protein encoded by this gene is a member of the tripartite motif (TRIM) family. The TRIM motif includes three zinc-binding domains, a RING, a B-box type 1 and a B-box type 2, and a coiled-coil region. This phosphoprotein localizes to nuclear bodies where it functions as a transcription factor and tumor suppressor. Its expression is cell-cycle related and it regulates the p53 response to oncogenic signals. The gene is often involved in the translocation with the retinoic acid receptor alpha gene associated with acute promyelocytic leukemia (APL). Extensive alternative splicing of this gene results in several variations of the protein's central and C-terminal regions; all variants encode the same N-terminus. Alternatively spliced transcript variants encoding different isoforms have been identified. [provided by RefSeq, Jul 2008] (NCBI Entrez Gene Database, 5371)
Link: http://www.ncbi.nlm.nih.gov/gene/5371
